Set: Infant Length
Species: Homo sapiens
Database: Harmonizome dataset DisGeNET Gene-Phenotype Associations
Link: https://www.disgenet.org/browser/0/1/0/C0455806
Set type: phenotype
Association: gene-phenotype associations curated from genetic association studies
Measurement: genetic association by data aggregation from genome-wide association and other genetic association studies

Genes (9):
- GDF5 (growth differentiation factor 5)
- MTMR11 (myotubularin related protein 11)
- SKIC2 (SKI2 subunit of superkiller complex)
- ZNFX1 (zinc finger NFX1-type containing 1)
- IGF2BP3 (insulin like growth factor 2 mRNA binding protein 3)
- ZBTB38 (zinc finger and BTB domain containing 38)
- CYP21A2 (cytochrome P450 family 21 subfamily A member 2)
- ACAN (aggrecan)
- HHIP (hedgehog interacting protein)
